Relations of Homo sapiens SYNPO in curated interaction databases, through Pathway Commons

SYNPO interacts with ABCG2 (IntAct/BioGRID) [PMID 26496610]; ABLIM1 (IntAct/BioGRID) [PMID 26496610]; ACTB (IntAct/BioGRID) [PMID 26496610]; ACTN1 (IntAct/BioGRID) [PMID 26496610, 30021884]; ACTN4 (IntAct/BioGRID) [PMID 26496610]; ACTR2 (IntAct/BioGRID) [PMID 26496610]; ACTR3 (IntAct/BioGRID) [PMID 26496610]; ADD3 (IntAct/BioGRID) [PMID 26496610]; AFAP1 (IntAct/BioGRID) [PMID 26496610]; AHCY (IntAct) [PMID 28877994]; ANLN (IntAct/BioGRID) [PMID 26496610, 31586073]; ANXA2 (IntAct/BioGRID) [PMID 26496610]; AP2A1 (IntAct/BioGRID) [PMID 26496610]; AP2M1 (IntAct/BioGRID) [PMID 26496610]; APC (IntAct/BioGRID) [PMID 26496610]; ARHGAP11A (IntAct/BioGRID) [PMID 26496610]; ARHGAP21 (IntAct/BioGRID) [PMID 26496610]; ARHGEF17 (IntAct/BioGRID) [PMID 26496610]; ARPC1B (IntAct/BioGRID) [PMID 26496610]; ARPC2 (IntAct/BioGRID) [PMID 26496610]; ARPC3 (IntAct/BioGRID) [PMID 26496610]; ARPC4 (IntAct/BioGRID) [PMID 26496610]; ARPC5 (IntAct/BioGRID) [PMID 26496610]; ARPC5L (IntAct/BioGRID) [PMID 26496610]; BAG3 (IntAct/BioGRID) [PMID 26496610, 30744518].
SYNPO interacts with BASP1 (IntAct/BioGRID) [PMID 26496610]; BMI1 (IntAct) [PMID 34316702]; BMP2K (IntAct/BioGRID) [PMID 26496610]; CAMK2G (IntAct/BioGRID) [PMID 26496610]; CAPZA2 (IntAct/BioGRID) [PMID 26496610]; CAPZB (IntAct/BioGRID) [PMID 26496610]; CCDC85B (HPRD) [PMID 16189514]; CD109 (IntAct/BioGRID) [PMID 26496610]; CD44 (IntAct/BioGRID) [PMID 26496610]; CD59 (IntAct/BioGRID) [PMID 26496610]; CDC5L (IntAct/BioGRID) [PMID 32296183]; CDK2 (IntAct/BioGRID) [PMID 26496610]; CENPE (IntAct/BioGRID) [PMID 26496610]; CEP162 (IntAct/BioGRID) [PMID 26496610]; CFL1 (IntAct/BioGRID) [PMID 26496610]; CFL2 (IntAct/BioGRID) [PMID 26496610]; CGN (IntAct/BioGRID) [PMID 26496610]; CHMP4C (BioGRID) [PMID 31586073]; CIT (BioGRID) [PMID 31586073]; CLIC1 (IntAct/BioGRID) [PMID 26496610]; CLINT1 (IntAct/BioGRID) [PMID 26496610]; CLTA (IntAct/BioGRID) [PMID 26496610]; CLTB (IntAct/BioGRID) [PMID 26496610]; CLTC (IntAct/BioGRID) [PMID 26496610]; COBL (IntAct/BioGRID) [PMID 26496610].
SYNPO interacts with CORO1B (IntAct/BioGRID) [PMID 26496610]; CORO1C (IntAct/BioGRID) [PMID 26496610]; CORO2A (IntAct/BioGRID) [PMID 26496610]; CPM (IntAct/BioGRID) [PMID 26496610]; CSNK1G3 (IntAct/BioGRID) [PMID 26496610]; CTBP1 (IntAct) [PMID 31041561]; CTTN (IntAct/BioGRID) [PMID 26496610, 28877994]; CYBRD1 (IntAct/BioGRID) [PMID 26496610]; DAB2 (IntAct/BioGRID) [PMID 26496610]; DAPK3 (IntAct/BioGRID) [PMID 26496610]; DBN1 (IntAct/BioGRID) [PMID 26496610]; DNAJC7 (IntAct/BioGRID) [PMID 26496610]; DSG2 (IntAct/BioGRID) [PMID 26496610]; ECT2 (BioGRID) [PMID 31586073]; EEF1D (IntAct/BioGRID) [PMID 26496610]; EPS15 (IntAct/BioGRID) [PMID 26496610]; FARP1 (IntAct/BioGRID) [PMID 26496610]; FLII (IntAct/BioGRID) [PMID 26496610]; FLNA (IntAct/BioGRID) [PMID 26496610]; FLNB (IntAct/BioGRID) [PMID 26496610]; FLOT1 (IntAct/BioGRID) [PMID 26496610]; FLOT2 (IntAct/BioGRID) [PMID 26496610]; GAK (IntAct/BioGRID) [PMID 26496610]; GNAI2 (IntAct/BioGRID) [PMID 26496610]; GNAI3 (IntAct/BioGRID) [PMID 26496610].
SYNPO interacts with GNAS (IntAct/BioGRID) [PMID 26496610]; GNB1 (IntAct/BioGRID) [PMID 26496610]; GNB2 (IntAct/BioGRID) [PMID 26496610]; GPRC5A (IntAct/BioGRID) [PMID 26496610]; GRB2 (IntAct) [PMID 12577067]; GSN (IntAct/BioGRID) [PMID 26496610]; H3-3A (BioGRID) [PMID 36089195]; H3-3B (BioGRID) [PMID 36089195]; HLTF (IntAct/BioGRID) [PMID 26496610]; HMGB2 (IntAct/BioGRID) [PMID 26496610]; HNRNPH1 (BioGRID) [PMID 26760575]; HNRNPL (BioGRID) [PMID 28611215]; HSPA8 (BioGRID) [PMID 32687490]; INF2 (IntAct/BioGRID) [PMID 26496610]; IQGAP1 (IntAct/BioGRID) [PMID 26496610]; ITPR1 (IntAct/BioGRID) [PMID 26496610]; ITPR3 (IntAct/BioGRID) [PMID 26496610]; JUP (IntAct/BioGRID) [PMID 26496610]; KIF14 (BioGRID) [PMID 31586073]; KIF20A (BioGRID) [PMID 31586073]; LIMA1 (IntAct/BioGRID) [PMID 26496610]; LMO7 (IntAct/BioGRID) [PMID 26496610]; LRRFIP2 (IntAct/BioGRID) [PMID 26496610]; LURAP1 (HPRD) [PMID 16189514]; LUZP1 (IntAct/BioGRID) [PMID 26496610].
SYNPO interacts with LZTS2 (IntAct/BioGRID) [PMID 26496610]; MAGI1 (BioGRID/HPRD) [PMID 12042308]; MAPRE1 (IntAct/BioGRID) [PMID 26496610]; MISP (IntAct/BioGRID) [PMID 26496610]; MOV10 (BioGRID) [PMID 22658674]; MPRIP (IntAct/BioGRID) [PMID 26496610]; MYC (BioGRID) [PMID 35013218]; MYH9 (IntAct/BioGRID) [PMID 26496610]; MYO18A (IntAct/BioGRID) [PMID 26496610]; MYO19 (IntAct/BioGRID) [PMID 26496610]; MYO1B (IntAct/BioGRID) [PMID 26496610]; MYO1C (IntAct/BioGRID) [PMID 26496610]; MYO1E (IntAct/BioGRID) [PMID 26496610]; MYO5A (IntAct/BioGRID) [PMID 26496610]; MYO5B (IntAct/BioGRID) [PMID 26496610]; MYO5C (IntAct/BioGRID) [PMID 26496610]; MYO6 (IntAct/BioGRID) [PMID 26496610]; NAP1L4 (IntAct/BioGRID) [PMID 26496610]; NAPA (IntAct) [PMID 28877994]; NAPG (IntAct) [PMID 28877994]; NCK1 (BioGRID) [PMID 24287595]; NCK2 (BioGRID) [PMID 24287595]; NEK4 (IntAct/BioGRID) [PMID 25798074]; NEXN (IntAct/BioGRID) [PMID 26496610]; NONO (BioGRID) [PMID 21988832].
SYNPO interacts with NPC1 (BioGRID) [PMID 33144569]; NUFIP2 (IntAct/BioGRID) [PMID 21653829]; NXF1 (BioGRID) [PMID 22658674]; OCRL (IntAct) [PMID 25107275]; PACSIN3 (IntAct/BioGRID) [PMID 26496610]; PALM (IntAct/BioGRID) [PMID 26496610]; PALM2AKAP2 (IntAct/BioGRID) [PMID 26496610]; PCNA (IntAct) [PMID 26030842]; PDLIM7 (IntAct/BioGRID) [PMID 26496610]; PHGDH (IntAct) [PMID 28877994]; PHLDB2 (IntAct/BioGRID) [PMID 26496610]; PIK3C2A (IntAct/BioGRID) [PMID 26496610]; PLCD3 (IntAct/BioGRID) [PMID 26496610]; PLEC (IntAct/BioGRID) [PMID 26496610]; PLEKHA7 (IntAct) [PMID 28877994]; PML (BioGRID) [PMID 34795231]; POC1A (IntAct/BioGRID) [PMID 26496610]; PPL (IntAct/BioGRID) [PMID 26496610]; PPP1CA (IntAct/BioGRID) [PMID 26496610]; PPP1CB (IntAct/BioGRID) [PMID 26496610]; PPP1CC (IntAct/BioGRID) [PMID 26496610, 30344098]; PPP1R12A (IntAct/BioGRID) [PMID 26496610]; PPP1R12B (IntAct/BioGRID) [PMID 26496610]; PPP1R18 (IntAct/BioGRID) [PMID 26496610]; PPP1R9A (IntAct/BioGRID) [PMID 26496610].
SYNPO interacts with PPP1R9B (IntAct/BioGRID) [PMID 26496610]; PRNP (IntAct/BioGRID) [PMID 28671123, 29791485, 36543142]; RAF1 (IntAct/BioGRID) [PMID 26496610]; RAI14 (IntAct/BioGRID) [PMID 26496610]; RPN1 (IntAct) [PMID 28877994]; RPRD1B (IntAct) [PMID 28877994]; RPSA (IntAct) [PMID 28877994]; RRAS2 (IntAct/BioGRID) [PMID 26496610]; RRBP1 (IntAct) [PMID 28877994]; RSPRY1 (IntAct) [PMID 28877994]; SAFB (IntAct) [PMID 28877994]; SCARB2 (IntAct/BioGRID) [PMID 30833792]; SCUBE2 (IntAct/BioGRID) [PMID 34591612]; SDC4 (IntAct) [PMID 28877994]; SEC13 (IntAct) [PMID 28877994]; SEC16A (IntAct/BioGRID) [PMID 26496610]; SEC23A (IntAct) [PMID 28877994]; SEC23B (IntAct) [PMID 28877994]; SEC24C (IntAct) [PMID 28877994]; SEH1L (IntAct) [PMID 28877994]; SEMA7A (IntAct) [PMID 28877994]; SEPHS1 (IntAct) [PMID 28877994]; SEPTIN2 (IntAct) [PMID 28877994]; SEPTIN7 (IntAct) [PMID 28877994]; SERPINH1 (IntAct) [PMID 28877994].
SYNPO interacts with SET (IntAct) [PMID 28877994]; SETD1A (IntAct) [PMID 28877994]; SF1 (IntAct) [PMID 28877994]; SFPQ (IntAct) [PMID 28877994]; SGF29 (IntAct/BioGRID) [PMID 28877994, 32296183]; SGTA (IntAct) [PMID 28877994]; SH3GL1 (IntAct) [PMID 28877994]; SH3KBP1 (IntAct/BioGRID) [PMID 19531213, 28877994]; SHKBP1 (IntAct) [PMID 28877994]; SIPA1L1 (IntAct/BioGRID) [PMID 26496610]; SIPA1L3 (IntAct/BioGRID) [PMID 26496610, 28877994]; SLBP (IntAct) [PMID 28877994]; SMN1 (IntAct) [PMID 28877994]; SMN2 (IntAct) [PMID 28877994]; SMTN (IntAct) [PMID 28877994]; SNRNP70 (IntAct) [PMID 28877994]; SNW1 (IntAct) [PMID 28877994]; SNX9 (IntAct) [PMID 28877994]; SORBS1 (IntAct) [PMID 28877994]; SORBS2 (IntAct/BioGRID) [PMID 26496610, 28877994]; SPECC1 (IntAct/BioGRID) [PMID 26496610]; SPECC1L (IntAct/BioGRID) [PMID 26496610]; SPINT1 (IntAct) [PMID 28877994]; SPTAN1 (IntAct/BioGRID) [PMID 26496610, 28877994]; SPTBN1 (IntAct/BioGRID) [PMID 26496610, 28877994].
SYNPO interacts with SPTBN2 (IntAct/BioGRID) [PMID 26496610]; SQSTM1 (IntAct) [PMID 28877994]; SRC (IntAct) [PMID 28877994]; SRRM2 (IntAct) [PMID 28877994]; SRRT (IntAct) [PMID 28877994]; SSH2 (IntAct/BioGRID) [PMID 26496610]; SSR1 (IntAct) [PMID 28877994]; STOML2 (IntAct) [PMID 28877994]; STON2 (IntAct/BioGRID) [PMID 26496610, 28877994]; SVIL (IntAct/BioGRID) [PMID 26496610]; TEX9 (HPRD) [PMID 16189514]; TMEM201 (IntAct/BioGRID) [PMID 26496610]; TMOD1 (IntAct/BioGRID) [PMID 26496610]; TMOD3 (IntAct/BioGRID) [PMID 26496610]; TNFAIP1 (IntAct/BioGRID) [PMID 26496610]; TPM1 (IntAct/BioGRID) [PMID 26496610]; TPM2 (IntAct/BioGRID) [PMID 26496610]; TPRN (IntAct/BioGRID) [PMID 26496610]; TRIM25 (BioGRID) [PMID 29117863]; TWF1 (IntAct/BioGRID) [PMID 26496610]; TWF2 (IntAct/BioGRID) [PMID 26496610]; VAMP5 (IntAct/BioGRID) [PMID 30833792]; VIRMA (BioGRID) [PMID 29507755]; WDR1 (IntAct/BioGRID) [PMID 26496610]; WNK1 (IntAct) [PMID 20936779].
SYNPO interacts with YWHAG (IntAct/BioGRID) [PMID 20936779]; YWHAZ (BioGRID) [PMID 20936779]; ZBTB18 (IntAct) [PMID 35800763]; ZBTB20 (IntAct/BioGRID) [PMID 26496610]; ZDHHC5 (IntAct/BioGRID) [PMID 26496610]; ZNF585A (BioGRID) [PMID 26496610].